Organism: Rattus norvegicus
Source: Alliance of Genome Resources disease annotations
Evidence codes: IEA electronic annotation

Associated genes (1):
- Rbm10 (RNA binding motif protein 10): implicated via orthology, IEA based on RBM10 (Hsa)

Disease: TARP syndrome
A syndrome characterized by talipes equinovarus, atrial septal defect, Robin sequence (micrognathia, cleft palate, and glossoptosis), and persistent left superior vena cava typically resulting in late prenatal or early postnatal mortality that has material basis in hemizygous mutation in the RBM10 gene on chromosome Xp11.3.
Identifier: DOID:0111780
Synonyms: Pierre Robin sequence-congenital heart defect-talipes syndrome; Pierre Robin syndrome-congenital heart defect-talipes syndrome; Pierre Robin syndrome with congenital heart malformation and clubfoot; RBM10-RELATED CONDITION; talipes equinovarus, atrial septal defect, Robin sequence, and persistence of left superior vena cava; talipes equinovarus-atrial septal defect-Robin sequence-persistence of the left superior vena cava syndrome
Parent terms: is a X-linked monogenic disease; is a clubfoot; is a congenital heart disease; is a Weissenbacher-Zweymuller syndrome
